Gene list: ACETAMINOPHEN
Species: Homo sapiens
Database: Harmonizome dataset DGIdb Drug Targets 2026
Link: https://dgidb.org/results?searchType=drug&searchTerms=ACETAMINOPHEN
Set type: drug
Association: protein-drug associations by data aggregation and curation
Measurement: association by data aggregation

Genes (50):
SULT1E1, SULT1A4, SULT1A3, NPIPB8, MT2A, UGT2B15, UGT1A6, PLCG1, SULT2A1, UGT1A9, CYP2E1, TNFRSF11A, CYP2A6, UGT1A4, CD44, PLA2G4A, CYP7B1, HSPA8, UGT1A5, MARK2, UGT1A8, UGT1A3, UGT1A7, UGT1A10, HLA-DQB1,
TLR4, NQO1, FAAH, BRD2, CDKN1A, CCND1, COMT, PTGS1, COX8A, TRPV1, TRPV4, HTR4, IL2, PTGS2, CXCL8, OPRM1, OPRD1, CDK2, CYP2D6, CYP1A2, SLC6A4, SLC6A2, CYP2C9, CYP2C19, CYP3A4
